Organism: Homo sapiens
Source: MSigDB 2026.2.Hs, GO cellular component

Members (31):
- AMBRA1 (autophagy and beclin 1 regulator 1)
- ARIH1 (ariadne RBR E3 ubiquitin protein ligase 1)
- CDKN1B (cyclin dependent kinase inhibitor 1B)
- COP1 (COP1 E3 ubiquitin ligase)
- CRBN (cereblon)
- CUL4A (cullin 4A)
- CUL4B (cullin 4B)
- DCAF1 (DDB1 and CUL4 associated factor 1)
- DCAF10 (DDB1 and CUL4 associated factor 10)
- DCAF11 (DDB1 and CUL4 associated factor 11)
- DCAF12 (DDB1 and CUL4 associated factor 12)
- DCAF13 (DDB1 and CUL4 associated factor 13)
- DCAF15 (DDB1 and CUL4 associated factor 15)
- DCAF16 (DDB1 and CUL4 associated factor 16)
- DCAF17 (DDB1 and CUL4 associated factor 17)
- DCAF4 (DDB1 and CUL4 associated factor 4)
- DCAF5 (DDB1 and CUL4 associated factor 5)
- DCAF6 (DDB1 and CUL4 associated factor 6)
- DCAF7 (DDB1 and CUL4 associated factor 7)
- DCAF8 (DDB1 and CUL4 associated factor 8)
- DDA1 (DET1 and DDB1 associated 1)
- DDB1 (damage specific DNA binding protein 1)
- DDB2 (damage specific DNA binding protein 2)
- DET1 (DET1 partner of COP1 E3 ubiquitin ligase)
- DTL (denticleless E3 ubiquitin protein ligase adapter)
- ERCC8 (ERCC excision repair 8, CSA ubiquitin ligase complex subunit)
- GLMN (glomulin)
- PHIP (PHIP subunit of CUL4-Ring ligase complex)
- RBX1 (ring-box 1)
- TRPC4AP (transient receptor potential cation channel subfamily C member 4 associated protein)
- WDTC1 (WD and tetratricopeptide repeats 1)

Gene list: GOCC_CUL4A_RING_E3_UBIQUITIN_LIGASE_COMPLEX
Cul4A-RING E3 ubiquitin ligase complex
Exact source: GO:0031464
